Organism: Homo sapiens
Source: Enrichr library COMPARTMENTS Curated 2025
Set type: proteins located in a subcellular compartment
Resource: https://compartments.jensenlab.org/Search

Genes (13):
ANK3, BIN1, IQCJ-SCHIP1, KCNQ2, KCNQ3, LRRC7, METAP1, METAP2, NAV1, NFASC, NRCAM, SCN8A, SPTBN4

Gene list: AXON INITIAL SEGMENT
